Gene set: TG(20:3n6/18:3(9Z,12Z,15Z)/20:4(8Z,11Z,14Z,17Z))
Species: Homo sapiens
Database: Harmonizome dataset HMDB Metabolites of Enzymes
Link: http://www.hmdb.ca/metabolites/HMDB53936
Set type: metabolite
Association: protein-metabolite associations by manual literature curation
Measurement: association by literature curation

Genes (34):
- LPL (lipoprotein lipase)
- LIPG (lipase G, endothelial type)
- MOGAT1 (monoacylglycerol O-acyltransferase 1)
- MOGAT2 (monoacylglycerol O-acyltransferase 2)
- PLB1 (phospholipase B1)
- LIPA (lipase A, lysosomal acid type)
- CPT1B (carnitine palmitoyltransferase 1B)
- PNLIPRP2 (pancreatic lipase related protein 2 (gene/pseudogene))
- PNLIPRP1 (pancreatic lipase related protein 1)
- CD36 (CD36 molecule (CD36 blood group))
- CPT1A (carnitine palmitoyltransferase 1A)
- MOGAT3 (monoacylglycerol O-acyltransferase 3)
- LIPF (lipase F, gastric type)
- SLC27A1 (solute carrier family 27 member 1)
- LIPE (lipase E, hormone sensitive type)
- APOA4 (apolipoprotein A4)
- P4HB (prolyl 4-hydroxylase subunit beta)
- PNPLA3 (patatin like domain 3, 1-acylglycerol-3-phosphate O-acyltransferase)
- PNPLA4 (patatin like domain 4, phospholipase and triacylglycerol lipase)
- CETP (cholesteryl ester transfer protein)
- APOA5 (apolipoprotein A5)
- APOC3 (apolipoprotein C3)
- LIPC (lipase C, hepatic type)
- DGAT1 (diacylglycerol O-acyltransferase 1)
- APOA1 (apolipoprotein A1)
- PNLIP (pancreatic lipase)
- MGLL (monoglyceride lipase)
- APOE (apolipoprotein E)
- DGAT2 (diacylglycerol O-acyltransferase 2)
- CES1 (carboxylesterase 1)
- MTTP (microsomal triglyceride transfer protein)
- APOB (apolipoprotein B)
- CPT2 (carnitine palmitoyltransferase 2)
- CEL (carboxyl ester lipase)
